# Pulmonary Arterial Hypertension, Hereditary Hemorrhagic Telangiectasia-Related

Organism: Mus musculus
Source: Rat Genome Database disease ontology annotations
Evidence codes: IDA direct assay; IEP expression pattern; IMP mutant phenotype; ISO sequence orthology

Genes annotated directly (94):
- Pex1 (peroxisomal biogenesis factor 1): ISO from ClinVar PMID:10447258
- Gc (vitamin D binding protein): ISO PMID:32041235
- Cdh2 (cadherin 2): ISO PMID:25593290
- Tyr (tyrosinase): ISO from ClinVar PMID:19865097
- Sod2 (superoxide dismutase 2, mitochondrial): ISO PMID:20529999
- Il2 (interleukin 2): treatment, ISO PMID:23867624
- Sox17 (SRY (sex determining region Y)-box 17): ISO from ClinVar PMID:25741868; ISO PMID:30029678; ISO PMID:33952808; 1 more | onset, ISO PMID:29650961 | susceptibility, ISO PMID:30527955
- Bmpr2 (bone morphogenetic protein receptor type 2): ISO from ClinVar PMID:10903931; ISO from CTD PMID:28415675 | treatment, IMP PMID:23867624
- Twist1 (twist basic helix-loop-helix transcription factor 1): ISO PMID:25593290
- Vars2 (valyl-tRNA synthetase 2, mitochondrial): ISO from ClinVar PMID:25741868
- Ptprd (protein tyrosine phosphatase receptor type D): ISO PMID:35848503
- Axin2 (axin 2): exacerbates, ISO PMID:28694128
- Itga5 (integrin alpha 5 (fibronectin receptor alpha)): ISO PMID:25593290
- Phip (pleckstrin homology domain interacting protein): ISO from ClinVar PMID:25741868
- Tmem70 (transmembrane protein 70): ISO from ClinVar PMID:17576681
- Kcna5 (potassium voltage-gated channel, shaker-related subfamily, member 5): ISO from ClinVar PMID:25741868
- Ptger2 (prostaglandin E receptor 2 (subtype EP2)): ISO PMID:30103548
- Notch3 (notch 3): ISO from ClinVar PMID:22159056
- Ahsp (alpha hemoglobin stabilizing protein): ISO PMID:35710932
- Cdk1 (cyclin dependent kinase 1): ISO from CTD PMID:41576688
- Mir143 (microRNA 143): ISO PMID:26311719 | ameliorates, IMP PMID:26311719
- Fhit (fragile histidine triad gene): IMP PMID:30107138
- Phf6 (PHD finger protein 6): ISO from ClinVar PMID:25741868
- Trpc4 (transient receptor potential cation channel, subfamily C, member 4): ameliorates, ISO PMID:24113457
- Kcnn4 (potassium intermediate/small conductance calcium-activated channel, subfamily N, member 4): ameliorates, ISO PMID:28679649
- Foxf1 (forkhead box F1): ISO from ClinVar PMID:25741868
- Commd8 (COMM domain containing 8): ISO from ClinVar PMID:25741868
- Mir200a (microRNA 200a): treatment, ISO PMID:30240970
- Cav1 (caveolin 1, caveolae protein): ISO from ClinVar PMID:25741868
- Kcnh2 (potassium voltage-gated channel, subfamily H (eag-related), member 2): ISO from ClinVar PMID:25741868
- Mir17 (microRNA 17): severity, ISO PMID:32600075
- Bmpr1b (bone morphogenetic protein receptor, type 1B): ISO from ClinVar PMID:25741868
- Gdf2 (growth differentiation factor 2): ISO from ClinVar PMID:25741868
- Impa1 (inositol (myo)-1(or 4)-monophosphatase 1): IDA PMID:30604625
- Pik3ca (phosphatidylinositol-4,5-bisphosphate 3-kinase catalytic subunit alpha): ISO from ClinVar PMID:22209294
- Mir675 (microRNA 675): treatment, ISO PMID:30240970
- Nos3 (nitric oxide synthase 3, endothelial cell): treatment, IMP PMID:23867624
- Sms (spermine synthase): ISO PMID:38261723
- Pdcd4 (programmed cell death 4): treatment, ISO PMID:30240970
- C1qtnf7 (C1q and tumor necrosis factor related protein 7): ISO PMID:40504501
- Tgfbr1 (transforming growth factor, beta receptor I): ISO PMID:25593290
- Fto (FTO alpha-ketoglutarate dependent dioxygenase): ISO PMID:34310344
- Sod3 (superoxide dismutase 3, extracellular): exacerbates, ISO PMID:21730301
- Cp (ceruloplasmin): ISO PMID:32630589
- Bmpr1a (bone morphogenetic protein receptor, type 1A): ISO from ClinVar PMID:25186627
- Kmt2a (lysine (K)-specific methyltransferase 2A): ISO from ClinVar PMID:22795537
- Ctnnd1 (catenin delta 1): ISO PMID:25593290
- Il1rl1 (interleukin 1 receptor-like 1): IEP PMID:29921553 | exacerbates, ISO PMID:25068163
- Mir140 (microRNA 140): severity, ISO PMID:27214554
- Bmp7 (bone morphogenetic protein 7): ISO PMID:31542483
- Ptgis (prostaglandin I2 (prostacyclin) synthase): susceptibility, ISO PMID:24605778 | treatment, ISO PMID:11034952; ISO PMID:17635855; ISO PMID:18612919; 1 more
- Dohh (deoxyhypusine hydroxylase/monooxygenase): ISO PMID:38261723
- Eif2ak4 (eukaryotic translation initiation factor 2 alpha kinase 4): ISO from ClinVar PMID:12215525
- Gpx3 (glutathione peroxidase 3): ISO PMID:32630589
- Dhps (deoxyhypusine synthase): ISO PMID:38261723
- Selenop (selenoprotein P): ISO PMID:32630589
- Vcam1 (vascular cell adhesion molecule 1): ISO from CTD PMID:41576688
- Mir221 (microRNA 221): ISO PMID:28694128 | ameliorates, ISO PMID:28694128
- Htr1b (5-hydroxytryptamine (serotonin) receptor 1B): ISO PMID:28473438
- Ptgir (prostaglandin I receptor (IP)): treatment, ISO PMID:18552131; ISO PMID:22362844
- Il33 (interleukin 33): IEP PMID:29921553
- Topbp1 (topoisomerase (DNA) II binding protein 1): ISO from ClinVar PMID:25741868
- Notch1 (notch 1): ISO from ClinVar PMID:18593716; ISO PMID:34739767
- Ptgdr2 (prostaglandin D2 receptor 2): IEP PMID:29970474; ISO PMID:29970474
- Sbds (SBDS ribosome maturation factor): ISO from ClinVar PMID:25741868
- Abcc8 (ATP-binding cassette, sub-family C member 8): ISO from ClinVar PMID:10204114
- Igf1r (insulin-like growth factor I receptor): treatment, ISO PMID:30240970
- Park7 (Parkinson disease (autosomal recessive, early onset) 7): exacerbates, ISO PMID:29069575
- Acvrl1 (activin A receptor, type II-like 1): ISO from ClinVar PMID:10767348; ISO from ClinVar PMID:11484689
- Apln (apelin): treatment, IMP PMID:23867624
- Eng (endoglin): ISO from ClinVar PMID:17576681
- Vim (vimentin): ISO PMID:25593290
- Creb1 (cAMP responsive element binding protein 1): treatment, ISO PMID:33760143
- Map3k7 (mitogen-activated protein kinase kinase kinase 7): treatment, ISO PMID:35582418
- Ddah1 (dimethylarginine dimethylaminohydrolase 1): exacerbates, ISO PMID:31402164
- Fbln2 (fibulin 2): ISO from ClinVar PMID:25741868
- Rarb (retinoic acid receptor, beta): ISO from ClinVar PMID:25741868
- Nnmt (nicotinamide N-methyltransferase): ISO PMID:27581040
- Ahr (aryl-hydrocarbon receptor): ISO from CTD PMID:33836606 | severity, ISO PMID:33836606
- Smad9 (SMAD family member 9): ISO from ClinVar PMID:25741868
- Kcnk3 (potassium channel, subfamily K, member 3): ISO from ClinVar PMID:32581362
- Eif5a (eukaryotic translation initiation factor 5A): ISO PMID:38261723
- Hbb-b1 (hemoglobin, beta adult major chain): disease progression, ISO PMID:22975101
- Tbx4 (T-box 4): ISO from ClinVar PMID:15106123
- Notch2 (notch 2): ISO from ClinVar PMID:25741868
- Tpx2 (TPX2, microtubule-associated): ISO from CTD PMID:41576688
- Hesx1 (homeobox gene expressed in ES cells): ISO from ClinVar PMID:19093031
- Igf1 (insulin-like growth factor 1): ISO from CTD PMID:41576688
- Fgf10 (fibroblast growth factor 10): ISO from ClinVar PMID:25741868
- Tnfrsf12a (tumor necrosis factor receptor superfamily, member 12a): ISO PMID:23325387
- H19 (H19, imprinted maternally expressed transcript): ameliorates, IMP PMID:30547791 | treatment, ISO PMID:30240970
- Tmem63b (transmembrane protein 63b): ISO from ClinVar PMID:25741868
- Ctss (cathepsin S): treatment, ISO PMID:31017016
- Ifng (interferon gamma): treatment, ISO PMID:23867624

Identifier: DOID:9001227
Parent terms: is a telangiectasis; is a Pulmonary Arterial Hypertension
